Organism: Homo sapiens
Source: KEA3, mentha library
Content: binding partners from mentha

Interacting proteins (62):
- AKAP5 (A-kinase anchoring protein 5)
- ARRB1 (arrestin beta 1)
- ARRB2 (arrestin beta 2)
- CD2BP2 (CD2 cytoplasmic tail binding protein 2)
- CDC5L (cell division cycle 5 like)
- CLK1 (CDC like kinase 1)
- CLK2 (CDC like kinase 2)
- DDX23 (DEAD-box helicase 23)
- DDX41 (DEAD-box helicase 41)
- DEUP1 (deuterosome assembly protein 1)
- EFTUD2 (elongation factor Tu GTP binding domain containing 2)
- EIF4A3 (eukaryotic translation initiation factor 4A3)
- EPB41L3 (erythrocyte membrane protein band 4.1 like 3)
- ESR1 (estrogen receptor 1)
- FAN1 (FANCD2 and FANCI associated nuclease 1)
- H1-6 (H1.6 linker histone, cluster member)
- HSP90AA1 (heat shock protein 90 alpha family class A member 1)
- HSPB3 (heat shock protein family B (small) member 3)
- KIF1C (kinesin family member 1C)
- KLF13 (KLF transcription factor 13)
- LUC7L (LUC7 like)
- LUC7L2 (LUC7 like 2, pre-mRNA splicing factor)
- MACROH2A2 (macroH2A.2 histone)
- MAGOH (mago homolog, exon junction complex subunit)
- MAPK12 (mitogen-activated protein kinase 12)
- MED19 (mediator complex subunit 19)
- NCBP2 (nuclear cap binding protein subunit 2)
- NIFK (nucleolar protein interacting with the FHA domain of MKI67)
- NTRK1 (neurotrophic receptor tyrosine kinase 1)
- NUDT21 (nudix hydrolase 21)
- OBSL1 (obscurin like cytoskeletal adaptor 1)
- PNN (pinin, desmosome associated protein)
- POLR3F (RNA polymerase III subunit F)
- PRKCD (protein kinase C delta)
- PRPF31 (pre-mRNA processing factor 31)
- PRPF4 (pre-mRNA splicing tri-snRNP complex factor PRPF4)
- PRPF6 (pre-mRNA processing factor 6)
- PRPF8 (pre-mRNA processing factor 8)
- RBM34 (RNA binding motif protein 34)
- RNPS1 (RNA binding protein with serine rich domain 1)
- RPL14 (ribosomal protein L14)
- RPL5 (ribosomal protein L5)
- RPS11 (ribosomal protein S11)
- RPS14 (ribosomal protein S14)
- RRP1B (ribosomal RNA processing 1B)
- SART1 (spliceosome associated factor 1, recruiter of U4/U6.U5 tri-snRNP)
- SEM1 (SEM1 26S proteasome subunit)
- SNRNP200 (small nuclear ribonucleoprotein U5 subunit 200)
- SNRNP40 (small nuclear ribonucleoprotein U5 subunit 40)
- SNRPB (small nuclear ribonucleoprotein polypeptides B and B1)
- SNRPD1 (small nuclear ribonucleoprotein D1 polypeptide)
- SNRPF (small nuclear ribonucleoprotein polypeptide F)
- SRPK2 (SRSF protein kinase 2)
- SRPK3 (SRSF protein kinase 3)
- SRRM2 (serine/arginine repetitive matrix 2)
- SRSF1 (serine and arginine rich splicing factor 1)
- SUPT16H (SPT16 homolog, facilitates chromatin remodeling subunit)
- USP39 (ubiquitin specific peptidase 39)
- YWHAG (tyrosine 3-monooxygenase/tryptophan 5-monooxygenase activation protein gamma)
- ZC3H18 (zinc finger CCCH-type containing 18)
- ZNF2 (zinc finger protein 2)
- ZRANB2 (zinc finger RANBP2-type containing 2)

Kinase: PRPF4B (pre-mRNA processing factor kinase PRP4K)
